Organism: Danio rerio
Source: Gene Ontology annotations
Aspect: biological process
Evidence codes: IGI genetic interaction; IMP mutant phenotype

Genes annotated directly (8):
- chd3 (chromodomain helicase DNA binding protein 3): acts upstream of or within, IMP PMID:39988727
- cln8 (CLN8 transmembrane ER and ERGIC protein): acts upstream of or within, IMP PMID:39791756
- tanc2b (tetratricopeptide repeat, ankyrin repeat and coiled-coil containing 2b): acts upstream of or within, IGI with ZFIN:ZDB-GENO-250409-1 PMID:36534563
- bcas3 (BCAS3 microtubule associated cell migration factor): acts upstream of or within, IMP PMID:40481608
- lrrtm4l1 (leucine rich repeat transmembrane neuronal 4 like 1): acts upstream of or within, IMP PMID:40183503
- vrk2 (VRK serine/threonine kinase 2): acts upstream of or within, IMP PMID:35094457
- dhcr7 (7-dehydrocholesterol reductase): acts upstream of or within, IMP PMID:38626530
- fcsk (fucose kinase): acts upstream of or within, IMP PMID:40049660

GO term: aggressive behavior
A behavioral interaction between organisms in which one organism has the intention of inflicting physical damage on another individual.
Identifier: GO:0002118
Synonyms: aggression
Parent terms: is a behavior
Child terms with annotated genes: territorial aggressive behavior (1)
